Organism: Homo sapiens
Source: Harmonizome dataset Pathway Commons Protein-Protein Interactions
Set type: interacting protein
Association: protein-protein associations from low-throughput or high-throughput protein-protein interaction data
Measurement: association by data aggregation

Genes (5):
- ELAVL1 (ELAV like RNA binding protein 1)
- FBXO25 (F-box protein 25)
- NEDD4 (NEDD4 E3 ubiquitin protein ligase)
- NEDD4L (NEDD4 like E3 ubiquitin protein ligase)
- UBC (ubiquitin C)

Gene set: PRRG1
proline rich Gla (G-carboxyglutamic acid) 1. This gene encodes a vitamin K-dependent, gamma-carboxyglutamic acid (Gla)-containing, single-pass transmembrane protein. This protein contains a Gla domain at the N-terminus, preceded by a propeptide sequence required for post-translational gamma-carboxylation of specific glutamic acid residues by a vitamin K-dependent gamma-carboxylase. The C-terminus is proline-rich containing PPXY and PXXP motifs found in a variety of signaling and cytoskeletal proteins. This gene is highly expressed in the spinal cord. Several alternatively spliced transcript variants have been found for this gene. [provided by RefSeq, Mar 2010] (NCBI Entrez Gene Database, 5638)
Link: http://www.ncbi.nlm.nih.gov/gene/5638
